congenital chylothorax
Mus musculus, Rat Genome Database disease ontology annotations

A pleural disease characterized by the accumulation of chyle within the pleural space leading to respiratory distress, malnutrition and immunological compromise, either immediately after birth or within the first few weeks of life.

Identifier: DOID:0060646
Synonyms: congenital hydrothorax
Parent terms: is a physical disorder; is a Chylothorax
Evidence codes: IAGP association of genotype and phenotype; ISO sequence orthology

Genes annotated directly (3):
- Elk3 (ETS transcription factor ELK3): IAGP from MouseDO
- Pkd1l1 (polycystic kidney disease 1 like 1): ISO from ClinVar PMID:25741868
- Itga9 (integrin alpha 9): IAGP from MouseDO
